Organism: Pseudomonas aeruginosa PAO1
Source: Gene Ontology annotations
Aspect: molecular function
Evidence codes: IBA biological aspect of ancestor; IDA direct assay; IEA electronic annotation

Genes annotated directly (2):
- PA0743 (NAD-dependent L-serine dehydrogenase): enables, IDA PMID:22128181; IBA; IEA
- PA2275 (alcohol dehydrogenase): enables, IEA; IBA

Genes annotated directly: enables, IBA (18):
PA4148, PA5524, mmsB, fabG, PA4098, wbpB, PA4079, PA1827, PA3511, PA0182, PA4162, PA5521, PA4786, PA5150, speA, PA2918, xylL, mtlD

Genes annotated directly: enables, IEA (35):
serA PA2119 PA3471 wbpA PA2263 hprA PA1628 pdxB cdhA adhC PA5046 arnA PA4097 algD PA1737 PA2188 gpsA PA1991 ldhA leuB PA2022 PA5186 adhA PA4153 PA4907
hisD icd PA3896 PA3590 PA2158 PA1146 fadB PA5188 PA4167 PA3559

Further genes annotated to more specific terms (29):
- aroE (shikimate dehydrogenase)
- bdhA (3-hydroxybutyrate dehydrogenase)
- dxr (1-deoxy-D-xylulose 5-phosphate reductoisomerase)
- guaB (inosine 5'-monophosphate dehydrogenase)
- hom (homoserine dehydrogenase)
- idh (isocitrate dehydrogenase)
- ilvC (ketol-acid reductoisomerase)
- lldA (L-lactate dehydrogenase)
- lldD (L-lactate dehydrogenase)
- PA0244 (shikimate 5-dehydrogenase)
- PA1023 (short-chain dehydrogenase)
- PA1296 (2-hydroxyacid dehydrogenase)
- PA1500 (2-hydroxy-3-oxopropionate reductase)
- PA1752 (2-dehydropantoate 2-reductase)
- PA2212 (4-hydroxythreonine-4-phosphate dehydrogenase)
- PA2535 (oxidoreductase)
- PA3427 (short-chain dehydrogenase)
- PA3469 (hypothetical protein)
- PA4069 (hypothetical protein)
- PA4772 (ferredoxin)
- PA5149 (hypothetical protein)
- PA5439 (glucose-6-phosphate 1-dehydrogenase)
- panE (2-dehydropantoate 2-reductase)
- pdxA (4-hydroxythreonine-4-phosphate dehydrogenase)
- rhlG (3-oxoacyl-ACP reductase)
- ribD (riboflavin-specific deaminase/reductase)
- rmd (oxidoreductase Rmd)
- rmlD (dTDP-4-dehydrorhamnose reductase)
- zwf (glucose-6-phosphate 1-dehydrogenase)

GO term: oxidoreductase activity, acting on the CH-OH group of donors, NAD or NADP as acceptor
Catalysis of an oxidation-reduction (redox) reaction in which a CH-OH group acts as a hydrogen or electron donor and reduces NAD+ or NADP.
Identifier: GO:0016616
Parent terms: is a oxidoreductase activity, acting on CH-OH group of donors
Child terms with annotated genes: (3S)-3-hydroxyacyl-CoA dehydrogenase (NAD+) activity (4); 3-hydroxybutyrate dehydrogenase activity (1); 3-isopropylmalate dehydrogenase activity (1); IMP dehydrogenase activity (1); UDP-glucose 6-dehydrogenase activity (2); 3-oxoacyl-[acyl-carrier-protein] reductase (NADPH) activity (2); glucose-6-phosphate dehydrogenase activity (2); histidinol dehydrogenase activity (1); homoserine dehydrogenase activity (1); isocitrate dehydrogenase [NAD(P)+] activity (2); ketol-acid reductoisomerase activity (1); malate dehydrogenase (decarboxylating) (NAD+) activity (1); malate dehydrogenase (decarboxylating) (NADP+) activity (1); phosphoglycerate dehydrogenase activity (2); shikimate 3-dehydrogenase (NADP+) activity (2); 3-hydroxyisobutyrate dehydrogenase activity (2); 2-dehydropantoate 2-reductase activity (2); 2-hydroxy-3-oxopropionate reductase activity (1); 3-hydroxybutyryl-CoA dehydrogenase activity (2); 5-amino-6-(5-phosphoribosylamino)uracil reductase activity (2); dTDP-4-dehydrorhamnose reductase activity (2); galactitol-1-phosphate 5-dehydrogenase activity (2); hydroxypyruvate reductase [NAD(P)H] activity (3); alcohol dehydrogenase [NAD(P)+] activity (11); 1-deoxy-D-xylulose-5-phosphate reductoisomerase activity (1); GDP-4-dehydro-6-deoxy-D-mannose reductase activity (1); 4-phosphoerythronate dehydrogenase activity (1); steroid dehydrogenase activity, acting on the CH-OH group of donors, NAD or NADP as acceptor (1); UDP-N-acetylglucosamine 6-dehydrogenase activity (1); carnitine 3-dehydrogenase activity (1); GDP-mannose 6-dehydrogenase activity (1); glycerol-3-phosphate dehydrogenase [NAD(P)+] activity (1); 4-hydroxythreonine-4-phosphate dehydrogenase activity (2); S-(hydroxymethyl)glutathione dehydrogenase [NAD(P)+] activity (1); S-nitrosoglutathione reductase (NADH) activity (1); UDP-glucuronate dehydrogenase activity (1); L-2-hydroxycarboxylate dehydrogenase (NAD+) activity (2); scyllo-inositol dehydrogenase (NADP+) activity (1); glyoxylate reductase activity (3); (R)-2-hydroxyglutarate (NAD+) dehydrogenase activity (1); (2R)-2-hydroxyacid dehydrogenase (NAD+) activity (2); methylglyoxal reductase (NADPH) (acetol producing) activity (1)
